# gga-miR-6604-5p

Organism: Gallus gallus
Source: miRDB v6.0
Method: targets predicted by MirTarget, scored from 50 to 100; a score above 80 is most likely real

Predicted targets, score 80 to 90 (14):
- PPDPF (pancreatic progenitor cell differentiation and proliferation factor)
- RGS8 (regulator of G-protein signaling 8)
- SEMA6A (semaphorin 6A)
- CTSA (cathepsin A)
- ANKS1A (ankyrin repeat and sterile alpha motif domain containing 1A)
- SPAST (spastin)
- TAF9 (TATA-box binding protein associated factor 9)
- FOXN4 (forkhead box N4)
- RPUSD1 (RNA pseudouridylate synthase domain containing 1)
- SREBF1 (sterol regulatory element binding transcription factor 1)
- SLC36A1 (solute carrier family 36 member 1)
- FAM78B (family with sequence similarity 78 member B)
- SLC19A2 (solute carrier family 19 member 2)
- SPPL2A (signal peptide peptidase like 2A)

Predicted targets, score 90 to 100 (4):
RABL3, SIK3, CNBP, CBFA2T3

Transcript models since retired from RefSeq, score 80 or more (25):
XM_420237, XM_015278480, XM_015298229, XM_015292961, XM_015287743, XM_015296415, XM_015292959, XM_015278482, XM_015298231, XM_015290449, XM_015293332, XM_015290453, XM_015290450, XM_015292960, XM_015278479, XM_015278481, XM_015290455, XM_015273230, XM_015290456, XM_015278478, NM_204907, XM_015290457, XM_015278483, XM_015290451, XM_015292957
